Organism: Mus musculus
Source: miEAA, miRTarBase mature

microRNAs (15):
- mmu-miR-1187
- mmu-miR-448-3p
- mmu-miR-466a-5p
- mmu-miR-466e-5p
- mmu-miR-466f-3p
- mmu-miR-466h-5p
- mmu-miR-466j
- mmu-miR-466m-5p
- mmu-miR-466n-5p
- mmu-miR-466p-5p
- mmu-miR-467f
- mmu-miR-669f-3p
- mmu-miR-669i
- mmu-miR-669j
- mmu-miR-669m-5p

microRNA set: Cd200r1
